# (R,S)-4-hydroxy-2-oxoglutarate aldolase activity

Organism: Escherichia coli K-12
Source: Gene Ontology annotations
Aspect: molecular function
Evidence codes: IDA direct assay

Catalysis of the reaction: 4-hydroxy-2-oxoglutarate = pyruvate + glyoxylate. Can act on both the (4R) and the (4S) enantiomers of 4-hydroxy-2-oxoglutarate.

Genes annotated directly (1):
- eda (KHG/KDPG aldolase): enables, IDA PMID:17981470

Identifier: GO:0008700
Synonyms: 2-keto-4-hydroxyglutarate aldolase activity
Parent terms: is a oxo-acid-lyase activity
